# Eczema

Organism: Homo sapiens
Source: DisGeNET, all sources
Class: Disease or Syndrome

Score 0.3 or more (5):
- FLG (filaggrin)
- IL6R (interleukin 6 receptor)
- IL4R (interleukin 4 receptor)
- CD14 (CD14 molecule)
- IL6ST (interleukin 6 cytokine family signal transducer)

Score 0.1 to 0.3 (246):
IL13, STAT3, STAT6, SPINK5, FOXP3, JAK1, OVOL1, DOCK8, CD28, CTLA4, HLA-DRB1, IL2RA, WAS, TP63, CASP8, MS4A2, FCER1G, GLB1, NFKB1, PGM3, STAT1, IL33R, CARD14, CSTA, HLA-DQA1,
KRT1, KRT16, RORA, STAT5B, TNFAIP3, TNFRSF1B, WIPF1, ZAP70, IL18R1, IQGAP1, TGM5, ZNF652, ZNF365, NOD2, ACVRL1, AHR, RERE, CAMP, CASR, RUNX1, RUNX3, CD3G, CD247, TNFRSF8, COL1A1,
COL5A1, COL5A2, COL15A1, CYBA, CYBB, DHCR7, DIAPH1, DNMT3A, EDA, ENG, ERCC2, ERCC3, EYA2, F2RL1, FECH, FGF12, FOXO1, FLI1, FOSL2, GNA11, GNAQ, GTF2E2, HLA-DQB1, HPGD, IFNG,
IL1A, IL1B, IL4, IL5, IL6, IL7R, CXCL8, IL10, IL17A, IL18, INPP5D, ITPR3, KRT9, LIG4, LPP, SMAD3, SMAD4, SMAD7, MIPEP, TRPM1, MSMB, MSN, MTHFD1, NCF2, NCF4,
NFATC2, NOS3, PAH, PCCA, PCCB, PDE4A, PLCL1, POLE, POLG, KLK7, PTPRC, PTPRK, RAC1, RAD51B, REL, RIT1, ATXN2, CCL17, CCL22, SLAMF1, SLC15A2, SLCO2A1, SMARCA2, SPRR2E, SRP54,
SUOX, TAC1, TEF, ICAM5, TLR1, TLR2, TNF, TRAF6, TNFSF4, UBE2E2, RNF113A, ZNF217, SLC30A2, EVI5, PLA2G7, MLF2, TNFRSF18, TNFRSF11A, NR1I2, DLGAP1, HDAC4, GINS1, TESPA1, PLXNC1, DLEU1,
POSTN, RAI1, CFHR4, EDAR, POLI, IKZF2, SLC35D1, EXOC6B, TASOR, CLEC16A, SMG6, TTC28, SIK3, TNFAIP8, RTTN, AUTS2, PHF19, IL22, ZBTB7B, WDPCP, SBDS, MBTPS2, DDX41, SUFU, GSAP,
OTULINL, ANKRD16, BNC2, AHI1, NSUN2, PIGX, BATF3, ARHGAP15, NSMCE3, OTUD7B, ARID1B, PITPNM2, CHD8, BACH2, PPCDC, PRDM16, SLC39A8, ANAPC1, CYBC1, EFL1, SRD5A3, UBA5, GGNBP2, PRR5L, BLTP1,
ZDHHC12, TSLP, IL33, ARRDC1, SGF29, MYSM1, RMI2, SPPL3, KDF1, EDARADD, ADAD1, DNAJC21, MPLKIP, CCDC26, ZBTB46, SIK1, ZNF800, FGD2, JAZF1, ZBTB38, LCLAT1, LRRC43, CCDC88B, KANSL1, GSDMA,
CAVIN1, UNC80, CCDST, LINC00299, NRROS, IL31, GTF2H5, PRKCQ-AS1, CARINH, MIR4435-2HG, LINC00598, NCF1, D2HGDH, RNU4ATAC, STX18-AS1, NPHP3-ACAD11, LINC01237, TH2LCRR, LINC01814, SOCAR, ETV7-AS1

Score below 0.1, mostly text-mined (612):
IL9, CCL5, TLR4, CCR4, IL23A, MYDGF, IGHE, TGFB1, CLDN1, SLC52A1, IL25, HRNR, MIR155, CSF2, IL2, PPARA, HPGDS, IL31RA, BDNF, CASP1, CMA1, CLDN7, DEFB4A, IL12RB1, IL16,
CXCL10, MAS1, MAPK1, SERPINB4, CCL11, CLEC10A, MGLL, KLK5, SETBP1, DEFB4B, FAS, CCR3, DEFB1, EDN1, LRRC32, GATA3, GSTP1, NGF, POMC, RNASE3, S100A7, SERPINB3, CCL2, CCL3, VDR,
VEGFA, CABIN1, IL19, HRH4, TMEM79, CARD11, NLRP3, NPNT, FLG2, AQP3, CA2, CRH, CRP, DPP4, EGF, EGFR, FOS, FOSB, GSTM1, ICAM1, ISG20, IVL, JAK2, JUN, JUNB,
JUND, MIF, MUSK, PCDH1, RAPSN, S100A8, S100A9, CCL13, CCL18, SOAT1, SPRR3, SYK, ADAM17, TGFB2, TRPV1, CXCR4, TNFSF14, SOCS3, CCL27, KIF3A, IL37, IL17C, CD207, DEFB103B, EMSY,
IL21, FLAD1, RNASE7, SLCO6A1, COL6A5, GSTK1, DEFB103A, LINC-ROR, ADSS2, ANXA6, APOC1, BCL3, CD1A, CD1C, CD40, CHGA, CHI3L1, CNGB1, CLDN4, CYP24A1, DSG1, EPHB2, FCER1A, FCER2, FLNB,
FN1, CCR10, CXCR3, NR3C1, CXCL1, CXCL2, GSTT1, HAS3, HLA-C, HLA-DOA, HMGB1, HNMT, IFNA1, IFNA13, IFNGR1, IL1RN, IL9R, IL13RA2, IL15, IDO1, IRF2, ITK, KIR2DS1, RPSA, MCC,
ADAM11, MME, MMP9, MTHFR, MYD88, NELL2, NOS2, NOTCH1, OPRM1, PLA2G1B, MAPK8, PSEN2, PSMD7, PTGDS, PTGS2, RNASE2, S100A1, CCL7, CCL20, SELP, SLC6A4, SPRR1A, ST2, STAT4, TACR1,
TAP1, TRBV20OR9-2, TGM3, TLR3, TP53, TYK2, VCAM1, VIP, YWHAZ, ARHGEF5, USO1, SOCS1, TIMELESS, KYNU, CLDN8, ARHGEF2, IL32, FADS2, RAD50, EBI3, RABEPK, LANCL1, TLR6, CCL26, NXF1,
EBNA1BP2, PTGDR2, NLRP1, SEC14L2, HAVCR1, ICOS, TBX21, CRNN, PHF11, PACC1, ARHGEF40, ELOVL6, SHARPIN, ELOVL3, HAVCR2, ORAI1, SESTD1, CLDN23, LELP1, PLB1, TRPV3, ACTL9, ARMH1, LCE3B, LCE3C,
MIR146A, MIR203A, TMEM232, LOC102723971, H3P28, ABO, ADA, ADAM10, ADM, AGXT, AKT1, ALB, ALCAM, ALDH1A1, ALOX12B, ALOX15, AMBP, AMELX, ANGPT2, ANXA1, FASLG, STS, ASTN1, ALDH7A1, AZGP1,
BACH1, BCL2, BCL2A1, BLMH, BMX, MS4A1, CD80, CD86, TNFSF8, CD48, CD59, CD68, CDH1, CHRNA4, CCR6, CCR8, LTB4R, COL6A2, COL6A3, CLDN3, CRABP2, CRHR1, CRK, MAPK14, CSF1,
CST6, CTRL, CTSE, CTSH, CTSV, CUX1, CX3CR1, CYMD, CYP2D6, CYP27A1, CYP27B1, CD55, SARDH, DNMT1, SLC26A3, DSC1, DUSP1, EGR2, ENO1, EPAS1, ERBB2, ESRRB, ETS1, F3, FAP,
FLT4, MTOR, FUT2, ACKR1, GABPA, GEM, GLI2, GPT, GRP, GZMB, HCLS1, HSD11B1, HSPA4, TNC, JCHAIN, RBPJ, IL2RB, IL5RA, IL7, CXCR2, IL10RB, IL12A, IL12B, IL12RB2, IL13RA1,
IL15RA, IRAK2, ITGAM, JAK3, ANOS1, KIR3DL1, KLK1, KRT10, KRT14, KRT17, LBR, LCN2, LGALS1, FADS1, LTA, LTB, LTF, MAOB, MBL2, MBP, CXCL9, MPO, MRC1, MT-CO1, MT-CO2,
MYC, NAP1L2, NEUROD1, NFE2L2, GNE, NOS1, NOTCH2, NPM1, NTF4, NTRK1, NTS, NTSR1, OAS2, ORM1, OSM, PAEP, PDC, PDE4B, PDE4D, PDE7A, PDYN, PDZK1, PF4, PFDN4, PGD,
ABCB1, SERPINA1, PI3, PIK3R1, PKP2, PLCB3, PLG, PPARG, PPBP, PRSS3, KLK6, PTGDR, PTH, PTPN6, PTPRD, RASA1, RBP2, RELA, RHCE, ROS1, RPE65, RPS20, S100A11, S100B, SAA1,
SAA2, SATB1, SRL, CCL1, CCL4, CCL8, CCL23, CX3CL1, SEA, SELE, SLC2A2, SOD3, SOX9, SP1, SPRR2B, STAT2, STAT5A, SYT1, TAP2, TBCA, TBXA2R, TCF3, TCN1, TGFA, TGFBR1,
TGM1, TLR5, TNFRSF1A, TPI1, TPT1, TRL-TAG1-1, TWIST1, TNFRSF4, TYR, SCGB1A1, UVRAG, VEGFC, VIPR2, YWHAE, AIMP2, COLQ, NR0B2, PIAS1, KHSRP, PRKRA, AKR1C3, VAMP8, MARCO, TNFSF12, TNFRSF14,
NRP1, WASL, TRPA1, ARTN, LATS1, PCSK7, XPR1, MSC, PDLIM7, CD163, VAMP3, NHERF1, GRAP2, ABCG2, CHST3, ADAMTS2, CLOCK, SOCS5, TOX, TBC1D4, TNFSF15, ABCB6, DNM1L, IL18BP, LRPPRC,
PDZK1IP1, TNIP1, TUBB4B, UBD, CXCL13, IFITM2, AHSA1, OGA, CYSLTR1, C1QL1, CKAP4, SLC27A4, KLK11, RAB31, PSIP1, IRAK3, TRIM32, FAF2, ICOSLG, SIRT1, CASP14, PLD3, PLXNB2, TFIP11, QPCT,
PART1, RNF19A, SOSTDC1, SH2B1, POLDIP2, NAT9, PTPN22, PHGDH, NPTN, SIGLEC7, NAAA, IL17B, DESI1, SGSM3, FLVCR1, RGCC, PLA2G2E, COL5A3, IL20, IL21R, TRAT1, CKLF, TNFRSF12A, EMCN, RTEL1,
ERAP1, IL17D, UBASH3A, TLR9, TREM1, KRT20, ZDHHC13, UGT1A9, FEV, CDKAL1, MCUB, SLC6A15, ITLN1, PRPF40A, FAR2, IL26, SELENOS, PSENEN, IL36G, RETN, LXN, SLURP1, KIDINS220, SRR, ANO3,
ERAP2, SEMA4A, CLEC7A, GORASP1, BCL11B, WNK1, TRPM8, TSLIG2, FA2H, LILRA6, EFHD2, CERS4, WDR26, ADAM33, NPL, FIP1L1, CRISPLD2, TLCD3B, FAR1, SPINK7, UBASH3B, TIMD4, FOXQ1, EFHC1, MARCHF3,
CYP2R1, RPTN, RBM45, COL6A6, MUC15, IL23R, CCDC80, SLC35G1, TMTC2, CERS3, IL27, PLA2G4D, CXCL17, VSTM1, NLRP10, LINC01193, SBSN, NPSR1, SMIM10L2A, SPINK6, MIR10A, MIR143, MIR223, MIR93, TNFSF12-TNFSF13,
KPRP, MIR424, MIR483, SMIM10L2B, CCR2, TSL, TRAP, COMETT, LINC02210-CRHR1, SIRT1-AS, MTCO2P12, LINC02605

UMLS: C0013595
